# floppase activity

Organism: Mus musculus
Source: Gene Ontology annotations
Aspect: molecular function
Evidence codes: IEA electronic annotation; IMP mutant phenotype; ISO sequence orthology; ISS sequence or structural similarity

Catalysis of the movement of a lipid from the cytosolic to the exoplasmic leaflet of a membrane, using energy from the hydrolysis of ATP.

Genes annotated directly (5):
- Abcg1 (ATP binding cassette subfamily G member 1): enables, IEA; ISO
- Abcb1b (ATP-binding cassette, sub-family B member 1B): enables, ISS; ISO
- Abca1 (ATP-binding cassette, sub-family A member 1): enables, ISS; IEA; ISO
- Abcb1a (ATP-binding cassette, sub-family B member 1A): enables, IMP PMID:8898203; ISS; ISO
- Abca7 (ATP-binding cassette, sub-family A member 7): enables, ISO

Further genes annotated to more specific terms (12):
- Abca2 (ATP-binding cassette, sub-family A member 2)
- Abcb4 (ATP-binding cassette, sub-family B member 4)
- Atp10a (ATPase, class V, type 10A)
- Atp11a (ATPase, class VI, type 11A)
- Atp11b (ATPase, class VI, type 11B)
- Atp11c (ATPase, class VI, type 11C)
- Atp8a1 (ATPase phospholipid transporting 8A1)
- Atp8a2 (ATPase, aminophospholipid transporter-like, class I, type 8A, member 2)
- Atp8b1 (ATPase, class I, type 8B, member 1)
- Atp8b2 (ATPase, class I, type 8B, member 2)
- Atp8b3 (ATPase, class I, type 8B, member 3)
- Rft1 (RFT1 homolog)

Identifier: GO:0140328
Synonyms: floppase activity (cytosolic to exoplasmic leaflet)
Parent terms: is a ATPase-coupled intramembrane lipid carrier activity
Child terms with annotated genes: glycolipid floppase activity (1); sphingolipid floppase activity (4); phosphatidylcholine floppase activity (9); phosphatidylserine floppase activity (9); phosphatidylethanolamine floppase activity (2)
